Relations of Homo sapiens CLN5 in curated interaction databases, through Pathway Commons

CLN5 interacts with ADGRL1 (BioGRID) [PMID 33961781]; ARF4 (BioGRID) [PMID 23464991]; ARHGAP36 (BioGRID) [PMID 23464991]; ATF2 (BIND) [PMID 15546613]; ATP1A3 (BioGRID) [PMID 23464991]; ATP2A2 (BioGRID) [PMID 23464991]; CALR (BioGRID) [PMID 23464991]; CALR3 (IntAct/BioGRID) [PMID 26186194, 28514442]; CALU (BioGRID) [PMID 23464991]; CANX (BioGRID) [PMID 23464991]; CDIPT (BioGRID) [PMID 23464991]; CDS2 (BioGRID) [PMID 23464991]; CEBPB (BIND) [PMID 16054042]; CEBPG (BIND) [PMID 16054042]; CLEC3A (IntAct/BioGRID) [PMID 28514442]; CLGN (BioGRID) [PMID 23464991]; CLN3 (IntAct) [PMID 12134079]; CLN6 (BioGRID) [PMID 35921411]; CNPY4 (BioGRID) [PMID 33961781]; CYP1A1 (BioGRID) [PMID 26186194]; DBH (BioGRID) [PMID 23464991]; E2F1 (BIND) [PMID 11799067]; E2F4 (BIND) [PMID 11799067, 15525513, 15782160]; EDEM2 (BioGRID) [PMID 33961781]; ERLEC1 (BioGRID) [PMID 26186194].
CLN5 interacts with FBXO2 (BioGRID) [PMID 33961781]; FBXO27 (BioGRID) [PMID 23464991]; FBXO6 (IntAct/BioGRID) [PMID 23464991, 26186194, 28514442]; FDFT1 (IntAct/BioGRID) [PMID 32296183]; GALNS (BioGRID) [PMID 33961781]; GANAB (BioGRID) [PMID 23464991]; GPR152 (IntAct/BioGRID) [PMID 32296183]; HMGCS1 (BioGRID) [PMID 23464991]; IGF2 (IntAct/BioGRID) [PMID 32296183]; IGF2R (BioGRID) [PMID 33961781]; INS-IGF2 (BioGRID) [PMID 32296183]; JUN (BIND) [PMID 15546613]; KCTD7 (BioGRID) [PMID 35921411]; KRT8 (IntAct/BioGRID) [PMID 17353931]; LIPH (IntAct/BioGRID) [PMID 26186194, 28514442]; MKRN2 (BioGRID) [PMID 32460013]; MMP3 (BioGRID) [PMID 26186194]; MYC (BIND) [PMID 15944709]; NAAA (BioGRID) [PMID 26186194]; NRF1 (BIND) [PMID 15525513]; OBP2A (IntAct/BioGRID) [PMID 26186194, 28514442]; OGT (BioGRID) [PMID 32994395]; OS9 (BioGRID) [PMID 23464991]; PHGDH (BioGRID) [PMID 23464991]; PLPP6 (IntAct/BioGRID) [PMID 32296183].
CLN5 interacts with POLR2A (BIND) [PMID 15899964]; PRG2 (BioGRID) [PMID 33961781]; PROM1 (IntAct) [PMID 23084749]; PTPRK (BioGRID) [PMID 26186194]; RBL2 (BIND) [PMID 15525513]; RCN2 (BioGRID) [PMID 23464991]; RLN1 (BioGRID) [PMID 33961781]; RPN1 (BioGRID) [PMID 23464991]; SEC61A1 (BioGRID) [PMID 23464991]; SEL1L (BioGRID) [PMID 23464991]; SFXN3 (BioGRID) [PMID 23464991]; SLC25A1 (BioGRID) [PMID 23464991]; SLC25A11 (BioGRID) [PMID 23464991]; SLC25A13 (BioGRID) [PMID 23464991]; SLC25A22 (BioGRID) [PMID 23464991]; SLC25A4 (BioGRID) [PMID 23464991]; SLC25A5 (BioGRID) [PMID 23464991]; SLC25A6 (BioGRID) [PMID 23464991]; SLC41A1 (IntAct/BioGRID) [PMID 32296183]; SLC41A2 (IntAct/BioGRID) [PMID 32296183]; SLURP1 (BioGRID) [PMID 33961781]; SPNS1 (BioGRID) [PMID 23464991]; SPX (BioGRID) [PMID 33961781]; TAF1 (BIND) [PMID 15899964]; TAFA4 (IntAct/BioGRID) [PMID 28514442].
CLN5 interacts with TARDBP (BioGRID) [PMID 29715546]; TMEM31 (BioGRID) [PMID 32296183]; TPP1 (IntAct) [PMID 12134079]; XPNPEP3 (BioGRID) [PMID 33961781]; XPO1 (BioGRID) [PMID 23464991]; ZWILCH (BioGRID) [PMID 33961781].